Compounds and their targets, DGIdb
Organism: Homo sapiens

MITOQUINONE MESYLATE: RET (JAX-CKB)
RET INHIBITOR APS03118: RET (JAX-CKB)
Y078-DM4: RET (JAX-CKB)
ENBEZOTINIB: RET (JAX-CKB)
Benzo(b)carbazol-11-one compound 2: RET (TTD)
Pyrazolo[3,4-d]pyrimidine derivative 5: RET (TTD)
Pyrazolo[3,4-d]pyrimidine derivative 6: RET (TTD)
Pyrazolo[3,4-d]pyrimidine derivative 8: RET (TTD)
Pyrrolo-pyridinone derivative 4: RET (TTD)
Pyrrolo-pyrimidine derivative 5: RET (TTD)
Dihydropyridine compound 1: RET (TTD)
Dihydropyridine compound 4: RET (TTD)
Pyrrolo-pyridinone derivative 2: RET (TTD)
Pyrrolo-pyrimidine derivative 2: RET (TTD)
Pyrrolo-pyrimidine derivative 6: RET (TTD)
Benzo(b)carbazol-11-one compound 1: RET (TTD)
Dihydropyridine compound 2: RET (TTD)
Dihydropyridine compound 6: RET (TTD)
GSK-3179106: RET (TTD)
Pyrrolo-pyridinone derivative 1: RET (TTD)
Pyrrolo-pyridinone derivative 3: RET (TTD)
Quinazoline derivative 14: RET (TTD)
Dihydropyridine compound 3: RET (TTD)
Dihydropyridine compound 5: RET (TTD)
Pyrazolo[3,4-d]pyrimidine derivative 7: RET (TTD)
Pyrrolo-pyrimidine derivative 3: RET (TTD)
Pyrrolo-pyrimidine derivative 4: RET (TTD)
Quinazoline derivative 16: RET (TTD); KDR (TTD)
Quinazoline derivative 15: RET (TTD); KDR (TTD)
SELPERCATINIB: RET (inhibitor; CIViC, ChEMBL, GuideToPharmacology, JAX-CKB, OncoKB, PharmGKB, TTD); KIF5B (inhibitor; ChEMBL); CCDC6 (inhibitor; ChEMBL)
BOS-589: RET (inhibitor; ChEMBL)
ALECTINIB HYDROCHLORIDE: RET (inhibitor; ChEMBL); ALK (inhibitor; ChEMBL); EML4 (inhibitor; ChEMBL)
COMPOUND 1 [PMID: 34917254]: RET (inhibitor; GuideToPharmacology)
WF-47-JS03: RET (inhibitor; GuideToPharmacology)
ZETELETINIB: RET (inhibitor; GuideToPharmacology)
RESENCATINIB: RET (inhibitor; GuideToPharmacology); KDR (inhibitor; GuideToPharmacology)
VEPAFESTINIB: RET (inhibitor; GuideToPharmacology, JAX-CKB)
ELEZANUMAB: RGMA (antibody, inhibitor; ChEMBL, GuideToPharmacology, TTD)
UNASNEMAB: RGMA (inhibitor; ChEMBL)
s2901: RGS16 (TTD)
